MP_ABNORMAL_SKELETAL_MUSCLE_FIBER_MORPHOLOGY
Mus musculus, MSigDB 2026.2.Mm, Mammalian Phenotype Ontology

any structural anomaly of the skeletal muscle fibers, the large multinucleated cells that make up the skeletal muscles

Exact source: MP:0003084

Members (221):
Cacna1s, Jph1, Sod2, Serac1, Lmod3, Meox2, Fkrp, Hprt1, Rer1, Cav3, Chkb, Scyl1, Col6a1, Ryr1, Dnajb4, Xk, Ighmbp2, Cebpb, Slc18a3, Ppp3cb, Ilf3, Parl, Clcc1, Sgcg, Mybpc2,
Mstn, Lama2, Itga7, Neb, Adipoq, Micu1, Limch1, Trio, Dock1, Eif3f, Lmna, Sgca, Ano5, Asnsd1, Pygm, Srpk3, Pax7, Ppargc1a, Zfp106, Hspg2, Dnm2, Fhl1, Ark2n, Gaa, Ncoa3,
Foxn1, Ppargc1b, Nfatc3, Sgcb, Synm, Scn4a, Mtm1, Pacsin3, Mmp14, Ski, Pus1, Mbnl3, Epg5, Myh4, Sacs, Slc6a8, Fbn1, Prkab2, Pabpn1, Slc8a3, Cdk5rap1, Il6, Mbnl1, Lep, Bag3,
Fbn2, Runx3, Plpp7, Col6a3, mt-Rnr2, Myoz2, Cisd2, Usp19, Chchd10, Als2, Tcap, Pik3r1, Dguok, Flnc, Mymx, Fst, Ank1, Cav2, App, Sypl2, Myoz1, Dusp1, Des, Mrln, Myof,
Selenon, Trdn, Orai1, Rps6kb1, Elmo2, Tnnt1, Ltn1, Bub1b, Scn8a, Vdac3, Nr1d1, Camkmt, Hspb8, Syne1, Tmem184b, Myh3, Agtpbp1, Cav1, Pnpla7, Nedd4, H6pd, Ppp3ca, Pla2g4a, Slc6a6, Large1,
Trim32, Mbnl2, Mterf2, Ecsit, Morc2a, Obscn, Vcp, Lmo7, Chrng, Magel2, Dmd, Afg3l2, Atp7a, 5430431A17Rik, Plec, Ghitm, Fzd4, Meg3, Cacnb1, Chrne, Gt(ROSA)26Sor, Adamts10, Tmem182, Cth, Matr3,
Ar, Cox14, Smn1, Vapb, Tln2, Cryab, Capn3, Asah1, Emd, Apobec2, Ep300, Trim72, Dag1, Tbc1d7, Samd4, R3hdml, Hspd1, Hottip, Uchl3, Stim1, Acadvl, Chd4, Casq1, 2310065F04Rik, Wasf1,
Trim63, Comp, Actmap, Mrps34, Chst14, Pfkm, Cfap276, Col13a1, Nrg1, Vegfa, Cfl2, Npl, Lamc1, Csrp3, Acta1, Stac3, Itgb1, Ttpa, Gas7, Ttn, Col25a1, Pomgnt1, Cisd3, Plaa, Dysf,
Tars3, Dst, Klhl31, Scyl3, Myf5, Klhl40, Maml1, Adck2, Arhgap26, Mnx1, Coq8a, Gars1, Map4, Trim55, Gmppa, Vps54, Kbtbd13, Ldb3, Dmpk, Barx2, Neu2
